# negative regulation of translational initiation

Organism: Sus scrofa
Source: Gene Ontology annotations
Aspect: biological process
Evidence codes: IBA biological aspect of ancestor; IEA electronic annotation

Any process that stops, prevents, or reduces the frequency, rate or extent of translational initiation.

Genes annotated directly (4):
- EIF4EBP1 (eukaryotic translation initiation factor 4E binding protein 1): involved in, IEA; IBA
- EIF4EBP3 (eukaryotic translation initiation factor 4E binding protein 3): involved in, IEA; IBA
- GIGYF1 (GRB10 interacting GYF protein 1): involved in, IBA
- GIGYF2 (GRB10 interacting GYF protein 2): involved in, IBA; IEA

Genes annotated directly: involved in, IEA (4):
EIF4EBP2 AGO2 PAIP2 PAIP2B

Further genes annotated to more specific terms (4):
HHEX, RPL13A, EIF2S1, EIF2AK4

Identifier: GO:0045947
Synonyms: down regulation of translational initiation; down-regulation of translational initiation; downregulation of translational initiation
Parent terms: is a regulation of translational initiation; is a negative regulation of translation
Regulates: negatively regulates translational initiation
Child terms with annotated genes: negative regulation of translational initiation in response to stress (2); negative regulation of cytoplasmic translational initiation (2)
